Organism: Homo sapiens
Source: DisGeNET, all sources
Class: Disease or Syndrome

Score below 0.1, mostly text-mined (10):
BIRC3, CD86, HTR7, IL7, IL9, ENPP2, ADAM17, TNF, PRDX6, SMG1

Disease: Acute and chronic colitis
UMLS: C1300682
